# cadmium resistant

Organism: Caenorhabditis elegans
Source: WormBase phenotype annotations

Animals fail to respond to the concentration of cadmium that elicits a response in control animals. Alternatively, animals require increased concentration or longer exposure to cadmium to elicit the response compared to control animals.

Genes whose perturbation gives this phenotype (11):
- age-1 (Phosphatidylinositol 3-kinase age-1): (allele) WBPaper00032232
- cdf-1 (Cation diffusion facilitator family protein 1;Zinc transporter 1): (allele) WBPaper00026674
- daf-12 (Nuclear hormone receptor HR3;Nuclear hormone receptor family member daf-12): (allele) WBPaper00026674
- daf-2 (Insulin-like receptor subunit beta;Protein kinase domain-containing protein;receptor protein-tyrosine kinase): (allele) WBPaper00004599
- daf-7 (Dauer larva development regulatory growth factor daf-7): (allele) WBPaper00004599
- F08B1.8 (ncRNA): (RNAi) WBPaper00041045
- hcf-1 (Host cell factor homolog hcf-1): (allele) WBPaper00032232
- kgb-1 (GLH-binding kinase 1): (RNAi) WBPaper00041045
- natc-1 (Protein MAK10 homolog): (allele) WBPaper00045887
- pmk-1 (Mitogen-activated protein kinase pmk-1): (allele) WBPaper00052856
- vhp-1 (Tyrosine-protein phosphatase vhp-1;protein-tyrosine-phosphatase): (RNAi) WBPaper00041045

Identifier: WBPhenotype:0001654
Parent terms: is a chemical resistant; is a cadmium response variant
